Juglans regia: curated Gene Ontology annotations
Source: UniProt-GOA
Evidence codes: IC inferred by curator; IDA direct assay; IEP expression pattern; ISS sequence or structural similarity

extraorganismal space (cellular component, GO:0043245)
- P93198 (2S seed storage albumin protein): located in, IDA PMID:19540419; located in, IDA PMID:32283362; located in, IDA PMID:25388987
- LOC108986502 (Vicilin Jug r 6.0101): located in, IDA PMID:30054513

protein homotrimerization (biological process, GO:0070207)
- LOC108986502: involved in, IDA PMID:30054513

seed development (biological process, GO:0048316)
- Q2TPW5 (11S globulin seed storage protein Jug r 4): involved in, IEP PMID:17032053; involved in, IEP PMID:29904971

seed maturation (biological process, GO:0010431)
- P93198: involved in, IEP PMID:19540419; involved in, IEP PMID:25388987; involved in, IEP PMID:32283362
- LOC108986502: involved in, IEP PMID:30054513

IgE binding (molecular function, GO:0019863)
- Q2TPW5: enables, IDA PMID:19631385

copper ion binding (molecular function, GO:0005507)
- Q9SEW4 (Vicilin Jug r 2.0101): enables, ISS

nutrient reservoir activity (molecular function, GO:0045735)
- Q9SEW4: enables, IDA PMID:10589017; enables, IDA PMID:21883278; enables, IDA PMID:25388987
- P93198: enables, IC PMID:19540419; enables, IC PMID:25388987; enables, IC PMID:32283362
- LOC108986502: enables, IC PMID:30054513

tyrosinase activity (molecular function, GO:0004503)
- PPO1 (Tyrosinase copper-binding domain-containing protein): enables, IDA PMID:24613318
